Rhizomelia
Homo sapiens, Enrichr library DisGeNET

Set type: genes associated with a disease
Resource: https://www.disgenet.org

Genes (39):
DYM, COL11A1, COL2A1, GSC, WDR19, ARCN1, CHST3, IFT52, TBX15, GDF5, P3H1, PEX7, GPX4, COG1, AGPS, IFT43, MMP13, IFT80, PCYT1A, HDAC6, FLNB, CRTAP, GPC6, GNPAT, LBR,
FGFR3, FGFR1, ACAN, ACP5, RMRP, COL1A1, INPPL1, IFT122, WDR35, FZD2, COL11A2, B3GLCT, MTOR, PTH1R
